microRNA set: fructose-2,6-bisphosphate 2-phosphatase activity (GO:0004331)
Species: Homo sapiens
Database: miEAA, GO Annotations indirect mature

microRNAs (126):
hsa-miR-3184-5p, hsa-miR-4698, hsa-miR-4740-3p, hsa-miR-3150b-3p, hsa-miR-122-3p, hsa-miR-211-5p, hsa-miR-6780b-5p, hsa-miR-1185-2-3p, hsa-miR-30b-3p, hsa-miR-335-5p, hsa-miR-122-5p, hsa-miR-4271, hsa-miR-6866-3p, hsa-miR-629-3p, hsa-miR-106b-5p, hsa-miR-2110, hsa-miR-26b-5p, hsa-miR-765, hsa-miR-3614-5p, hsa-miR-6883-5p, hsa-miR-4745-5p, hsa-miR-3689d, hsa-miR-515-5p, hsa-miR-377-5p, hsa-miR-4642,
hsa-miR-1247-3p, hsa-miR-376a-3p, hsa-miR-526b-3p, hsa-miR-3185, hsa-miR-1304-3p, hsa-miR-6840-5p, hsa-miR-4279, hsa-miR-93-5p, hsa-miR-548n, hsa-miR-548s, hsa-miR-193a-3p, hsa-miR-1285-5p, hsa-miR-6134, hsa-miR-548ah-5p, hsa-miR-4306, hsa-miR-20a-5p, hsa-miR-181a-5p, hsa-miR-6758-5p, hsa-miR-1296-3p, hsa-miR-193b-3p, hsa-miR-6832-3p, hsa-miR-20b-5p, hsa-miR-605-5p, hsa-miR-585-5p, hsa-miR-455-3p,
hsa-miR-6727-3p, hsa-miR-92b-3p, hsa-miR-4784, hsa-miR-6865-3p, hsa-miR-3689b-3p, hsa-miR-183-5p, hsa-miR-548az-5p, hsa-miR-519d-3p, hsa-miR-3609, hsa-miR-7847-3p, hsa-miR-498-5p, hsa-miR-6747-3p, hsa-miR-3689a-3p, hsa-miR-3925-3p, hsa-miR-6778-5p, hsa-miR-7106-5p, hsa-miR-8063, hsa-miR-4728-5p, hsa-miR-1306-5p, hsa-miR-17-5p, hsa-miR-3190-5p, hsa-miR-6856-5p, hsa-miR-204-5p, hsa-miR-1185-1-3p, hsa-miR-6499-3p,
hsa-miR-3926, hsa-miR-149-3p, hsa-miR-1273h-5p, hsa-miR-106a-5p, hsa-miR-548t-5p, hsa-miR-21-5p, hsa-miR-6780a-5p, hsa-miR-1291, hsa-miR-188-5p, hsa-miR-6782-3p, hsa-miR-6779-5p, hsa-miR-4668-3p, hsa-miR-6892-3p, hsa-miR-34a-5p, hsa-miR-6807-5p, hsa-miR-382-5p, hsa-miR-185-5p, hsa-miR-491-5p, hsa-miR-519e-5p, hsa-miR-96-5p, hsa-miR-627-3p, hsa-miR-3689c, hsa-miR-4693-3p, hsa-miR-6500-3p, hsa-miR-4714-3p,
hsa-miR-552-3p, hsa-miR-1233-5p, hsa-miR-6799-5p, hsa-miR-6516-5p, hsa-miR-1271-5p, hsa-miR-6775-3p, hsa-miR-5197-5p, hsa-miR-219b-3p, hsa-miR-1976, hsa-miR-766-3p, hsa-miR-4481, hsa-miR-423-5p, hsa-miR-6086, hsa-miR-6759-3p, hsa-miR-330-3p, hsa-miR-4722-3p, hsa-miR-6785-5p, hsa-miR-125a-3p, hsa-miR-6870-3p, hsa-miR-4644, hsa-miR-182-5p, hsa-miR-6880-5p, hsa-miR-377-3p, hsa-miR-302f, hsa-miR-6851-5p,
hsa-miR-4725-3p
